Cannabidiol
Homo sapiens, Harmonizome dataset CTD Gene-Chemical Interactions

An organic molecular entity that has formula C21H30O2. (Chemical Entities of Biological Interest Ontology, CHEBI_69478)

Link: http://ctdbase.org/detail.go?type=chem&acc=D002185
Set type: chemical
Association: gene-chemical associations by manual literature curation
Measurement: association by literature curation

Genes (32):
BDNF, CNR1, CNR2, CYP1A1, CYP1A2, CYP2B6, CYP2C19, CYP2C9, CYP2D6, CYP3A4, CYP3A5, GSR, ICAM1, IDO1, IFNB1, IFNG, IL1B, IL2, IL6, IRAK1, OPRD1, OPRM1, PPARG, PTGS2, RELA,
SERPINE1, STAT3, TIMP1, TNF, TRPA1, TRPV1, TRPV2
